Organism: Homo sapiens
Source: Harmonizome
Biomolecular interactions between metabolites and proteins, such as processing enzymes, curated from literature

ABCB1, ABCC2, SLC22A5, TOP2A (Sparfloxacin)
CPT2, CROT, FURIN, GLTP, SLC25A20 (Capric acid)
SLC22A6 (Vancomycin; A complex glycopeptide from Streptomyces orientalis. It inhibits a specific step in the synthesis of the peptidoglycan layer in the Gram-positive bacteria Staphylococcus aureus and Clostridium difficile. (Chemical Entities of Biological Interest Ontology, CHEBI_28001))
GNRHR, GNRHR2 (Gonadorelin)
CYP3A4 (Flucloxacillin; A penicillin compound having a 6beta-[3-(2-chloro-6-fluorophenyl)-5-methyl-1,2-oxazole-4-carboxamido] side-chain. (Chemical Entities of Biological Interest Ontology, CHEBI_5098))
TPO (Iodine; A monoatomic iodine that has formula I. (Chemical Entities of Biological Interest Ontology, CHEBI_33115))
AR, CYP19A1 (Drostanolone)
GGT1, GGT6, GGT7 (Leukotriene F4; A leukotriene composed of (7E,9E,11Z,14Z)-icosa-7,9,11,14-tetraenoic acid having (5S)-hydroxy and (6R)-(L-gamma-glutamyl-L-cystein-S-yl) substituents. (Chemical Entities of Biological Interest Ontology, CHEBI_27491))
CYP1A1, CYP1A2, NPR1 (Nitroprusside; An iron coordination entity that has formula C5FeN6O. (Chemical Entities of Biological Interest Ontology, CHEBI_7596))
CES1, CES2, ESD (4-Methylumbelliferyl acetate; An acetate ester consiting of umbelliferone carrying a 7-O-acetyl group. (Chemical Entities of Biological Interest Ontology, CHEBI_17763))
ABCB1, CYP1A1, CYP1A2, CYP3A4, TUBA1A, TUBB4B (Albendazole)
CHRM1 (Glycopyrrolate)
BLVRB (Riboflavin reduced)
ABCC4, PON1, SLC22A11, SLC22A6, TPMT (Cefazolin; A cephalosporin compound having [(5-methyl-1,3,4-thiadiazol-2-yl)sulfanyl]methyl and (1H-tetrazol-1-ylacetyl)amino side-groups. (Chemical Entities of Biological Interest Ontology, CHEBI_474053))
ABCC1, FDPS, GGPS1 (Zoledronate)
ADORA1, BCAT1, CACNA1B, CACNA2D1, CACNA2D2 (Gabapentin)
NUDT1 (2-hydroxy-dAMP; A purine 2'-deoxyribonucleoside 5'-monophosphate in which the purine moiety is 2-hydroxyadenine. (Chemical Entities of Biological Interest Ontology, CHEBI_63211))
CYP3A4 (Tinidazole; 1H-imidazole substituted at C-1 by a (2-ethylsulfonyl)ethyl group, at C-2 by a methyl group and at C-5 by a nitro group. It is used as an antiprotozoal, antibacterial agent. (Chemical Entities of Biological Interest Ontology, CHEBI_63627))
AMY2A, GAA, GANAB, GANC, MGAM (Miglitol)
ACHE, BCHE, CHAT (Acetylcholine)
CYP24A1, CYP27B1, VDR (Calcitriol; A hydroxycalciol that is calcidiol in which the pro-S hydrogen of calcidiol is replaced by a hydroxy group. It is the active form of vitamin D3, produced fom calciol via hydoxylation in the liver to form calcidiol, which is subsequently oxidised in the kidney to give calcitriol. (Chemical Entities of Biological Interest Ontology, CHEBI_17823))
CDIPT, CDS1, CDS2, PGS1 (CDP-DG(18:0/18:2(9Z,12Z)))
LPGAT1 (PG(18:3(9Z,12Z,15Z)/18:3(6Z,9Z,12Z)))
CHRM1, HRH1 (Buclizine)
ENPP2 (LysoPE(20:4(5Z,8Z,11Z,14Z)/0:0))
HRH1 (Pheniramine)
DSE (dermatan L-iduronate)
A1CF, MBD1, MBD2 (Cytosine; An aminopyrimidine that is pyrimidin-2-one having the amino group located at position 4. (Chemical Entities of Biological Interest Ontology, CHEBI_16040))
CMBL (cis-4-Carboxymethylenebut-2-en-4-olide; A 4-carboxymethylenebut-2-en-4-olide that has formula C6H4O4. (Chemical Entities of Biological Interest Ontology, CHEBI_18371))
ATP6V1A, PTPN1 (Tiludronate)

Collection: HMDB Metabolites of Enzymes
